penicillin g
Homo sapiens, DSigDB

Evidence: text mining of abstracts

Genes named with it (39):
- ABCC2 (ATP binding cassette subfamily C member 2): PMID 21431887, 23297298, 22796246, 21525170, 21969519
- ACKR5 (atypical chemokine receptor 5): PMID 22894815, 22894815, 22334603, 23030595, 21087443
- ALB (albumin): PMID 21680886, 23751122, 24942955, 20931256, 21704779, 20974868
- BBS9 (Bardet-Biedl syndrome 9): PMID 22385805, 22934405, 20561826, 22070766, 23026224, 22798649
- CD4 (CD4 molecule): PMID 24509171, 23404685, 21448901, 24099989, 20121757, 20798396
- CD8A (CD8 subunit alpha): PMID 24509171, 20404458, 22729530, 21448901, 24099989, 20121757
- CDT1 (chromatin licensing and DNA replication factor 1): PMID 23840417, 22796246, 21525170, 21969519, 21969519, 23280877
- CFB (complement factor B): PMID 23878564, 24796186, 24156222, 24305343, 24305263, 23840141
- CSF2 (colony stimulating factor 2): PMID 20182899, 22677465, 23479472, 23153446, 23300824, 22260780
- CSH1 (chorionic somatomammotropin hormone 1): PMID 20178139, 20071233, 22787364, 20461291, 20558247, 20044050
- CYREN (cell cycle regulator of NHEJ): PMID 23649509, 20118833, 23479472, 23193095, 23843402, 24114193
- DDR2 (discoidin domain receptor tyrosine kinase 2): PMID 24959205, 22923415, 22801369, 23919755, 24305343, 23840141
- FLT3LG (fms related receptor tyrosine kinase 3 ligand): PMID 20097788, 21441690, 22429123, 22443299, 22539814, 22733064
- HBB (hemoglobin subunit beta): PMID 21372593, 23823253, 24038490, 23474230, 22090306
- HK1 (hexokinase 1): PMID 22728397, 22273603, 23344796, 23744435, 24747579, 23529922
- IGLL1 (immunoglobulin lambda like polypeptide 1): PMID 23984273, 21621578, 24324224, 24188976, 24206436
- IGLL3P (immunoglobulin lambda like polypeptide 3, pseudogene): PMID 21501471, 22232285, 21695874, 20439616, 23536850, 24639726
- IL10 (interleukin 10): PMID 23685791, 22539814, 23732875, 23814492, 23814492
- IL4 (interleukin 4): PMID 23300824, 23300824, 21216276, 21094227, 23685791
- IL6 (interleukin 6): PMID 25031598, 22894815, 23878564, 21208424, 23685791, 20878012
- INS (insulin): PMID 23197216, 24917917, 22794703, 21537485, 24520484, 24305263
- KSR1 (kinase suppressor of ras 1): PMID 20501050, 23182754, 22434959, 23219695, 24246457, 20432947
- LDHA (lactate dehydrogenase A): PMID 19556115, 21199637, 25056181, 20140699, 23474230
- LYZ (lysozyme): PMID 24096424, 22897881, 23775805, 21144610, 22504807
- NELFCD (negative elongation factor complex member C/D): PMID 21224717, 22221328, 24296809, 22015603, 24794408, 23814492
- OPTN (optineurin): PMID 22438804, 20553897, 20956586, 22623956, 22923415, 20005776
- PLXNA3 (plexin A3): PMID 24294274, 20086160, 22145226, 21126651, 22677465, 24554956
- PRDX2 (peroxiredoxin 2): PMID 23010151, 24777105, 23259502, 23840141, 23840141
- REG1A (regenerating family member 1 alpha): PMID 23130193, 20875326, 22046811, 23373891, 23569521
- REG3A (regenerating family member 3 alpha): PMID 19930783, 22545395, 23530852, 20406428, 21559808, 24710788
- SERPINF2 (serpin family F member 2): PMID 24967510, 23632249, 22808727, 24534509, 20445334, 20549955
- SLC22A8 (solute carrier family 22 member 8): PMID 22728397, 22273603, 23344796, 23344796, 23344796, 23297298
- SLC7A1 (solute carrier family 7 member 1): PMID 20378659, 22642098, 22067091, 22160272, 24334842, 21116715
- SLC9A6 (solute carrier family 9 member A6): PMID 24907325, 22612032, 22761698, 23863569, 21572985, 22078154
- STX1A (syntaxin 1A): PMID 21558676, 23213293, 23747633, 25052999, 24743858, 24708594
- STX2 (syntaxin 2): PMID 21558676, 23747633, 25052999, 24743858, 24708594
- SUMF2 (sulfatase modifying factor 2): PMID 22210623, 23111853, 20864546, 24311742, 24985382, 24196134
- TNF (tumor necrosis factor): PMID 23553999, 21873156, 21645118, 22963628, 20635092, 20808670
- VIPR1 (vasoactive intestinal peptide receptor 1): PMID 22397678, 20121651, 22457311, 24391095, 21441690, 22579615
